Organism: Homo sapiens
Source: Enrichr library lncHUB lncRNA Co-Expression
Set type: genes whose expression correlates most with the named gene across public RNA-seq samples
Resource: https://amp.pharm.mssm.edu/lnchub/

Genes (100):
DNAJB13, MORN5, DNAAF6, DRC12, RHEX, SPAG8, ODAD1, DYDC2, TMEM101, MORN2, SPA17, LRRC46, CATSPERD, CFAP157, RSPH1, ASB12, LRRC71, EYA2, ROPN1L, CIMIP1, TTC21A, DYNLRB2, DNAAF3, MSX1, SLC25A35,
ANKRD66, RIBC1, FOXJ1, CFAP107, CFAP161, DACT2, SAXO4, CFAP90, CFAP43, TEKT1, ODAD4, ANAPC4, CFAP298, WDR38, CFAP73, C6orf118, CFAP77, SPMIP6, LRRC23, CFAP65, CCDC40, ENO4, CAPS, SPEF1, LRRC74B,
LRRC18, MTLN, RNF183, CFAP45, CROCC2, GAS2L2, CFAP276, VWA3A, DRC2, CCDC78, TPPP3, CFAP184, STX18, DNAI2, TUBA4B, CIBAR2, CFAP99, STOML3, ZMYND10, CFAP100, HOXB6, CDHR4, RANGRF, CFAP144, SCGB1D4,
NUDT17, DYDC1, PIERCE1, DENND6B, CNGA4, ASRGL1, CAPSL, DNAI1, ARMC3, APOBEC4, DRC7, AKAP14, DRC1, ENKUR, C11orf97, TEKT2, DNAAF1, CFAP53, CIMAP3, TEKT4, ERLN, ELP3, HOXB5, CEACAM21, TSNAXIP1

Set: LINC01480
